negative regulation of artery morphogenesis (GO:1905652)
Mus musculus, miEAA, GO Annotations mature

microRNAs (4):
mmu-miR-329-3p, mmu-miR-495-3p, mmu-miR-494-3p, mmu-miR-487b-3p
